tuberous sclerosis 1
Xenopus tropicalis, Alliance of Genome Resources disease annotations

A tuberous sclerosis that is characterized by hamartomas in multiple organ systems and has material basis in heterozygous mutation in the TSC1 gene on chromosome 9q34.

Identifier: DOID:0080324
Synonyms: TSC1
Parent terms: is a tuberous sclerosis
Evidence codes: IEA electronic annotation

Associated genes (1):
- tsc1 (TSC complex subunit 1): implicated via orthology, IEA based on TSC1 (Hsa)
